Organism: Candida tropicalis MYA-3404
Source: Gene Ontology annotations
Aspect: molecular function
Evidence codes: IEA electronic annotation

Genes annotated directly (1):
- MET3: enables, IEA

GO term: sulfate adenylyltransferase (ATP) activity
Catalysis of the reaction: sulfate + ATP + H+ = adenosine 5'-phosphosulfate + diphosphate.
Identifier: GO:0004781
Synonyms: ATP:sulfate adenylyltransferase activity; sulphate adenylyltransferase (ATP) activity
Parent terms: is a sulfate adenylyltransferase activity
